# t56-vastus-lateralis_consensus

Organism: Rattus norvegicus (genes given as human orthologs)
Source: Harmonizome dataset MoTrPAC Rat Endurance Exercise Training
Set type: tissue sample
Association: gene-tissue sample association by differential expression of gene across tissue samples
Measurement: gene expression by RNA-seq

High expression (681):
LGI3, MGST3, HSPB6, MB, CKMT2, PRDX2, ALDH2, BCAT2, NUDT8, UBD, DUSP1, UQCRQ, VCL, ADHFE1, PRKAG3, PAQR4, MLLT11, SCARB2, ART5, BOLA3, KLHL40, GBE1, CAMK2A, NDUFA2, INPP5A,
GSTM2, GOT1, MAP7D2, FOS, TTC7A, PER2, GPD1L, CCDC9B, PIK3CD, MYO10, SMPX, KHSRP, COX8BP, ATP5MC1, AMOTL1, FBLN1, SIPA1L2, GOT2, CPA1, ART1, FZD4, TNFRSF12A, MAP1LC3A, SH3GLB1, ST3GAL5,
ACTN2, PRDX5, NDUFA6, GABRR1, PADI2, HSPA5, JPH2, MLEC, DGLUCY, GSTO1, TSPO, TM6SF1, ATP1B1, NOS3, CITED4, NDUFA5, SORT1, ATP1B2, ISCU, RAB27A, SDHB, PRXL2A, TOP2A, RAPGEF4, VEGFB,
EFR3B, NMRK2, RPS6KA3, SRPK3, CORO6, CASQ1, PPIP5K1, MDH1, MRPL40, SH2B2, ACHE, PRSS46P, KCNN3, MRPL57, GSTA1, NDUFA12, COX6B1, PSTPIP2, ITM2A, MRPL12, CD55, STBD1, ADAMTSL5, DNAJC15, DMAC2L,
PRC1, CALM2, CHD7, MGRN1, GPR88, ATP5MC3, KCNMA1, NDUFB9, PSAP, TBC1D1, TMEM126A, GLUL, GPT2, TMTC1, KLRG1, TSPAN9, ETFB, UCKL1, TMEM120A, COX7C, TEAD4, IMPA2, MLLT3, CILP, FNDC5,
GHITM, NDUFS4, SAMM50, MTCO2P12, COX4I1, UBE2D1, RORC, SOX18, LDB3, P4HA1, HNRNPUL2, DMD, CHAF1B, SC5D, BCKDK, MCEE, PTPN4, NDUFB10, PARP3, NEXN, LIPE, EXOC4, CHURC1, MAPT, SIX2,
IER3, MKI67, IDH2, PGM2L1, TPM1, NDUFB6, KLHDC3, AGFG2, ADAMTSL4, P3H2, TMEM65, NR1D1, SOBP, CHCHD3, RNPEP, NBL1, ACTN3, CXCL12, TNFRSF21, ATP5PO, DUSP29, CASKIN2, DUSP22, TDG, MYLK2,
PTPRB, NUDT13, CABCOCO1, ACADSB, FBN1, RABEP2, CAT, MYRIP, PDHB, ADGRG1, PODXL, ACADVL, FHL2, HHATL, PTGES3, PLA2G12A, MLYCD, RPN2, TCTA, TANGO2, SMAD3, CLU, DLD, MPC2, PPM1B,
ADGRL4, SEC14L5, POPDC1, DPAGT1, LDHA, PKNOX1, HSP90B1, IDH3B, COX6C, STIM2, OLFML2A, CD24, RTN4, DNAJA4, LSMEM1, OSBP2, LDLR, LIPG, VPS13A, CIAPIN1, PPM1E, HACD1, FAM151A, MSRB3, CALR,
SEC14L1, TNS1, ATP5MF, UQCC1, SORBS2, FABP4, PITX3, JPH1, NDUFS8, RTN4IP1, NDUFS3, NFASC, SYPL2, PHKB, CST3, FOXN3, ATP5PD, ZNF750, MAPK6, CAVIN4, UHMK1, SLC16A1, SLN, NNT, SMC4,
KIF1B, RALGAPA2, NDRG1, IGSF10, COQ3, EMCN, NCS1, PRPF6, PROX1, COQ8A, SYNGR1, NDUFAB1, DNAJB4, TMEM25, LITAF, CALM1, NOTCH4, PRSS23, SETD7, SEMA3C, ABCB9, FHL1, SMARCC1, PHYH, HECW2,
UQCR11, ACACA, MYBPC1, SMTNL2, ANKS1A, COQ7, NR1I4, NXPE1, NIBAN1, MRPL45, ESAM, AIG1, EEF2K, PPP3R1, EXOC3L4, CD9, GPI, COX5A, CFI, COX5B, TCEAL7, SHANK3, CTDSP1, MPC1, PHLDA3,
AGTPBP1, CYLD, RALBP1, TMEM109, NRAP, SERHL2, NDUFC1, NDUFB4, SEMA6C, SERINC1, FGFR4, HIVEP2, BCL6B, FCMR, SH3BP5, LTBP2, HINT2, CENPF, CC2D2A, APLN, PLIN3, NDUFB7, TMBIM6, TCN2, SPEF1,
CARD19, MRPL4, CKMT1B, NDUFA7, FCGRT, STRBP, CIB2, FLT1, ABRA, ENDOG, PITPNA, COA5, ADAM1A, COL8A2, ASPM, OSBPL2, MRPL38, GPCPD1, MFAP2, LCP1, ASB16, DNASE1L1, ABCA9, PLPP3, SLC25A3,
PPP2R3A, TPI1, TTC9, NDUFV1, ST14, BACH1, LAMB3, SORBS3, REEP1, SFRP4, MTCH2, NDUFB11, PPP1R1A, HSPA4L, NT5C2, CD38, ADAMTS20, FGD5, MFGE8, OSBPL3, MRC1, EIF4E3, ACSL1, ZFP91, HABP4,
FIBIN, SLC2A4, MIMS1, TBKBP1, KIF22, METAP1, BZW1, PALMD, TMBIM1, SLCO4A1, HK2, FXYD1, EPHX1, DACT2, NDUFB8, MRRF, THRB, AMPD1, COL11A1, PDHX, PRG4, UQCRC1, RANGRF, CDH5, NCEH1,
SLC25A11, DOLK, AKR1E2, ADGRF5, COL6A6, TMEM196, EPAS1, ARHGEF25, PDE2A, PTPN3, TIGAR, TPMT, SHISA4, CBR1, PDLIM3, TMOD1, ATP6V1G2, MYL1, COX7B, MS4A4A, CLDN12, WIPF3, GPX1, APLNR, SMTNL1,
RPS6, CCNG1, MAZ, PPP1R12C, ATP2B1, PACS1, BTG2, XIRP2, STON2, FEM1C, TUBA4A, PKIA, PMEPA1, TLN2, UQCR10, JAM2, SMTN, GNPAT, KY, ATP5PF, IL6R, ACADS, HERPUD1, UBASH3B, RASSF2,
EMP3, TST, AFF4, NDUFA3, CHCHD1, MRPL44, CAV1, COXFA4, NEB, TLE4, EGR1, SLC25A30, MEGF10, SCN4A, NR4A3, SCX, SRBD1, NCKAP1L, BPGM, ZBTB7B, ACOT13, MTUS1, FBXO44, PLCD4, ATP5PB,
SLC26A10P, ABHD2, CS, IL4R, SLC25A51, LVRN, ATPAF2, ITGA6, RNASEH2A, HBEGF, IQGAP3, HTRA2, ARHGEF15, GRB10, SDR39U1, SMARCD3, MRPS34, ARCN1, COQ9, SLC24A2, COX15, CACNA1A, ATP1B3, TENM2, DUSP7,
CACNA2D1, CRIM1, KGD4, FITM2, STT3B, MICOS13, ATP5F1A, JUP, RPPH1, FXYD6, SPOCK2, TRIM47, CCDC8, OSBPL1A, DHRS11, FMO3, ALKBH3, HYAL1, SYNJ2, FLT4, ADGRB2, IQSEC2, TIMM29, SZRD1, MEOX1,
MEDAG, UBALD2, RAVER2, TCF15, RHOQ, COL6A1, DOCK4, DNAJA1, CDK5RAP1, ANKRD40, ZSWIM8, GDAP1, NDUFA9, DICER1, NEURL1, PLA2G2A, TUBB6, PHKA1, SH3BGR, ATF5, HSPB1, TOR3A, GPRC5B, RHOU, RHOT2,
ITGA4, AKT2, PTOV1, KLKB1, HAGH, GSTA4, HERC6, NUAK1, RAC1, SMPDL3B, PWWP2A, HSPA8, USP25, PDCL3, STAB1, NPR2, SEZ6L2, CENPB, ETFA, SUOX, NDUFC2, POPDC2, PGK1, USP9X, FLNC,
HSPB8, ELL2, GDF11, TARS2, DAPK1, DES, COX17, LAMB2, SELENOS, S100A6, GIT1, SPCS2, MED14, PRODH, PACSIN3, ATP5F1C, KLHL31, NHERF2, IFRD1, ABL1, COL5A1, ST6GALNAC2, MMRN2, MRTFA, GCOM1,
TNMD, HNRNPH1, RPS6KB1, MYL11, HRAS, SLC8A3, HSPA12B, SLC25A28, CIMAP1D, NDUFS5, NDUFB5, SLC49A4, CRB1, PCMTD2, ATP5F1D, TMEM233, HYPK, ME1, MYLK, SLC7A1, CNKSR1, COL5A2, CLDND1, SLC38A4, FUT8,
SCD5, DLST, BNIP1, GPD1, RNF213, CDC42, LTC4S, STARD7, TRIP12, MBNL1, LIMS2, F2, COL1A1, RYR1, DET1, IQGAP2, DIPK1B, GSKIP, PWWP2B, EMC7, EYA2, MCF2L, CDA, CLTC, CMTM8,
UQCRB, EPB41L4A, SOD2, NR6A1, CASP7, TMEM41B, ANK1, LYPLAL1, SESN1, OSBPL6, NR5A1, KCNQ5, ROS1, STARD8, PRDM8, ESPL1, TGM4, ACOX2, UQCRC2, GPX4, PLCL1, AXIN2, OXCT1, WLS, LOX,
CLEC11A, RAB2A, CEP290, NSMF, DLGAP4, RGMA
